abnormality of nitrogen compound homeostasis
Homo sapiens, Harmonizome dataset GWASdb SNP-Phenotype Associations

The presence of an abnormal concentration of nitrogen compounds. (Human Phenotype Ontology, HP_0004364)

Link: http://jjwanglab.org/gwasdb/gwasdb2/gwasdb2/go_trait/HP:0004364
Set type: phenotype
Association: gene-phenotype associations by manual GWAS curation
Measurement: genetic association by data aggregation from genome-wide association and other genetic association studies

Genes (127):
SLC2A9 ACKR1 GGT1 ABCG2 LUC7L SLC22A12 NRXN2 CCND3 TMPRSS6 G6PD SH2B3 HFE ALMS1P1 GCKR LIPC RCL1 PSMD3 ALPL PNPLA3 GP1BA MARCHF8 AGBL4 GPLD1 RELN ASIC2
CNTLN THPO CEP89 TLL1 PRKAG2 SLC14A2 TBX2 TNFRSF13B THRB TIMM23 ALDH2 DOCK7 HBA1 DENND4A TMEM79 BRAP SHROOM3 SAMM50 UBE2L3 WDR72 CDK6 RPL13A XPO7 TERT RPS11
LRP2 PRKCE ABO TYMP MAML2 CCDC162P TFR2 CETP BAZ1B MMP26 HSDL2 ITGA4 GALP FGFR2 NCAPH2 MMP25 EPO COL4A3 SLC17A1 KIAA1958 SPATS2L PRR5L SMYD3 FAM234A TENM4
SLC22A11 NTNG2 WDR20 CACNA1C MXRA7 ABCA1 GRM4 CDH6 GRIK2 SMYD2 NR5A2 APOC1 ASAP1 CNTN1 RBFOX1 ILDR1 COL11A2 SHANK2 MSRA MRPL48 PHACTR1 GABRB1 SYT1 NTM BEND5
STK3 RXRB FOXO3 ELAVL4 ESRRG FRMD4A HSP90AA1 CA10 KIAA1549L UBE2J1 IL21R GOLGA1 GRID2 IPO11 SAR1A SH3GL2 TNRC6B PCDH9 FAM217A OPCML TPM4 ISG20 ZAN MYB SLC17A3
TFRC SPTA1
